Organism: Homo sapiens
Source: Probes & Drugs

Targets (28):
- ALDH1A1 (aldehyde dehydrogenase 1 family member A1): substrate; biochemical pActivity 4.6
- ALDH1A2 (aldehyde dehydrogenase 1 family member A2): substrate
- ALDH1A3 (aldehyde dehydrogenase 1 family member A3): substrate
- ALOX15 (arachidonate 15-lipoxygenase): biochemical pActivity 4.9
- APP (amyloid beta precursor protein): biochemical pActivity 6.75
- CYP3A4 (cytochrome P450 family 3 subfamily A member 4): biochemical pActivity 4.8
- DHRS3 (dehydrogenase/reductase 3): substrate
- DHRS4 (dehydrogenase/reductase 4): substrate
- FFP: biochemical pActivity 4.2
- KMT2A (lysine methyltransferase 2A): biochemical pActivity 4.4
- LGB: biochemical pActivity 7.44
- LRAT (lecithin retinol acyltransferase): substrate
- MAPT (microtubule associated protein tau): biochemical pActivity 4.62
- MEN1 (menin 1): biochemical pActivity 4.4
- NR1I2 (nuclear receptor subfamily 1 group I member 2): biochemical pActivity 5.32
- NR2C2 (nuclear receptor subfamily 2 group C member 2): agonist; biochemical pActivity 4.71
- RBP4 (retinol binding protein 4): biochemical pActivity 7.41
- RDH11 (retinol dehydrogenase 11): substrate
- RDH12 (retinol dehydrogenase 12): substrate
- RDH13 (retinol dehydrogenase 13): substrate
- RDH14 (retinol dehydrogenase 14): substrate
- RDH5 (retinol dehydrogenase 5): substrate
- RDH8 (retinol dehydrogenase 8): substrate
- RETSAT (retinol saturase): substrate
- RORC (RAR related orphan receptor C): biochemical pActivity 4.85
- RXRG (retinoid X receptor gamma): binding agent
- SNCA (synuclein alpha): biochemical pActivity 6.72
- TSHR (thyroid stimulating hormone receptor): biochemical pActivity 4.4

Compound: Vitamin A
